Organism: Homo sapiens
Source: DISEASES (Jensen lab), knowledge channel; confidence from 1 to 5

Genes annotated directly: confidence 5, MedlinePlus (7):
TUBB2B, FRMD7, MAFB, PHOX2A, TUBB3, CHN1, KIF21A

Further genes annotated to more specific terms (23):
- MGME1 (mitochondrial genome maintenance exonuclease 1)
- RYR1 (ryanodine receptor 1)
- DNA2 (DNA replication helicase/nuclease 2)
- RRM1 (ribonucleotide reductase catalytic subunit M1)
- OPA1 (OPA1 mitochondrial dynamin like GTPase)
- FOXL2 (forkhead box L2)
- RNASEH1 (ribonuclease H1)
- MAPT (microtubule associated protein tau)
- RRM2B (ribonucleotide reductase regulatory TP53 inducible subunit M2B)
- SLC9A6 (solute carrier family 9 member A6)
- TYMP (thymidine phosphorylase)
- TOP3A (DNA topoisomerase III alpha)
- POLG (DNA polymerase gamma, catalytic subunit)
- SELENON (selenoprotein N)
- MT-TI (mitochondrially encoded tRNA isoleucine)
- TWNK (twinkle mtDNA helicase)
- TK2 (thymidine kinase 2)
- SPG7 (SPG7 matrix AAA peptidase subunit, paraplegin)
- MT-TL1 (mitochondrially encoded tRNA leucine 1 (UUA/G))
- AFG3L2 (AFG3 like matrix AAA peptidase subunit 2)
- DGUOK (deoxyguanosine kinase)
- POLG2 (DNA polymerase gamma 2, accessory subunit)
- SLC25A4 (solute carrier family 25 member 4)

Term: ocular motility disease
Disorders that feature impairment of eye movements as a primary manifestation of disease. These conditions may be divided into infranuclear, nuclear, and supranuclear disorders. Diseases of the eye muscles or oculomotor cranial nerves (III, IV, and VI) are considered infranuclear. Nuclear disorders are caused by disease of the oculomotor, trochlear, or abducens nuclei in the BRAIN STEM. Supranuclear disorders are produced by dysfunction of higher order sensory and motor systems that control eye movements, including neural networks in the CEREBRAL CORTEX; BASAL GANGLIA; CEREBELLUM; and BRAIN STEM. Ocular torticollis refers to a head tilt that is caused by an ocular misalignment. Opsoclonus refers to rapid, conjugate oscillations of the eyes in multiple directions, which may occur as a parainfectious or paraneoplastic condition (e.g., OPSOCLONUS-MYOCLONUS SYNDROME). (Adams et al., Principles of Neurology, 6th ed, p240)
Identifier: DOID:1279
Synonyms: conjugate gaze spasm; conjugate gaze spasms; convergence excess; Convergence Excesses; Convergence Insufficiencies; Convergence Insufficiency
Parent terms: is a central nervous system disease; is a eye disease; is a cranial nerve disease
Child terms with annotated genes: Christianson syndrome (1); congenital fibrosis of the extraocular muscles (4); ophthalmoplegia (25); strabismus (3); pathologic nystagmus (1)
